Organism: Mus musculus
Source: Alliance of Genome Resources disease annotations
Evidence codes: IEA electronic annotation

Associated genes (1):
- Homer2 (homer scaffolding protein 2): implicated via orthology, IEA based on HOMER2 (Hsa)

Disease: autosomal dominant nonsyndromic deafness 68
An autosomal dominant nonsyndromic deafness that has material basis in mutation in the HOMER2 gene on chromosome 15q25.
Identifier: DOID:0110589
Synonyms: autosomal dominant deafness 68; AUTOSOMAL DOMINANT NONSYNDROMIC HEARING LOSS 68; DFNA68; HOMER2-related condition
Parent terms: is a autosomal dominant nonsyndromic deafness
